Organism: Homo sapiens
Source: Harmonizome dataset CTD Gene-Disease Associations
Set type: disease
Association: gene-disease associations by manual literature curation
Measurement: association by literature curation

Genes (7):
- SLC22A2 (solute carrier family 22 member 2)
- HTR2A (5-hydroxytryptamine receptor 2A)
- HTR2C (5-hydroxytryptamine receptor 2C)
- BDNF (brain derived neurotrophic factor)
- SLC6A4 (solute carrier family 6 member 4)
- CYP3A4 (cytochrome P450 family 3 subfamily A member 4)
- CRH (corticotropin releasing hormone)

Gene set: Agoraphobia
A phobic disorder involving the specific anxiety about being in a place or situation where escape is difficult or embarrassing or where help may be unavailable. (Human Disease Ontology, DOID_593)
Link: http://ctdbase.org/detail.go?type=disease&acc=MESH:D000379
